Organism: Drosophila melanogaster
Source: FlyBase phenotype annotations (phenotypic class, or the anatomical structure affected)

Genes whose perturbation gives this phenotype (3):
- Ipk2 (Inositol phosphate kinase 2): Ipk2<20B> (P-stage) PMID:26647185
- uex (unextended): uex<1>
- vg (vestigial): vg<W> PMID:1975790

Phenotype: mesothoracic postnotum
The most posterior part of the mesothoracic tergum (Ferris, 1950). It lies partially under the scutellum with just a small crescent posterior to the scutellum visible from above (Ferris, 1950). It forms a deep phragma that projects into the thorax (Ferris, 1950). It is composed of two (bilateral) laterotergites and a (medial) mediotergite, separated by the postnotal ridges (Fabian et al., 2016).
Identifier: FBbt:00004588
Synonyms: mesopostnotum
Parent terms: is a sclerite; part of mesonotum
